Organism: Rattus norvegicus
Source: Rat Genome Database disease ontology annotations
Evidence codes: ISO sequence orthology

Genes annotated directly (1):
- Prl (prolactin): ISO from CTD PMID:20083845

Disease: Galactorrhea
Excessive or inappropriate LACTATION in females or males, and not necessarily related to PREGNANCY. Galactorrhea can occur either unilaterally or bilaterally, and be profuse or sparse. Its most common cause is HYPERPROLACTINEMIA.
Identifier: DOID:9002090
Synonyms: Galactorrheas
Parent terms: is a Lactation Disorders
